# ZNF490 (zinc finger protein 490)

Organism: Homo sapiens
Source: GTRD 20.06
Method: at least one ChIP-seq meta-cluster of the factor in the promoter, -1000 to +100 bp from the transcription start site

Bound genes (594):
ABHD17C ABLIM2 AC004803.1 AC005280.1 AC005537.1 AC007494.2 AC008555.3 AC008840.1 AC008906.2 AC009093.2 AC009093.6 AC013509.1 AC019080.4 AC023302.1 AC023983.2 AC027088.2 AC073655.1 AC084211.1 AC099786.3 AC104996.1 AC108752.1 AC122129.2 AC134312.3 ACER3 ACLY
ACSM6 ACVR1 ACVR2B ADAM32 ADAP2 ADGRE1 ADGRV1 AF064858.3 AF235103.1 AFF1 AGK AL049648.1 AL138900.2 AL139246.4 AL161756.1 AL359397.1 AL391497.1 AL391863.2 AL583722.1 AL590644.1 AL603839.1 ALDH3B1 ALG1 AMBN ANAPC5
ANKUB1 ANXA2R AP000317.1 AP2B1 AP3D1 APAF1 APOBEC3H ARF1 ARHGEF16 ARID1A ARL6 ARNT ASB13 ATE1 ATP5PF ATP8A2 B3GALNT2 BAK1 BAZ2B BCL7A BCOR BEST4 BNIP3L BPI BUD23
C19orf12 C1QBP C2orf80 C6orf132 CADM1 CALCOCO1 CANX CARMIL2 CASK CBX1 CBX7 CCDC74A CD300LG CD46P1 CDC6 CDK6-AS1 CDKL1 CENPT CERK CFAP251 CFAP410 CFAP57 CHD3 CHIC2 CHMP3-AS1
CHRNA7 CHST8 CIBAR1 CIPC CITED2 CLTCL1 CLUL1 CMC1 CNTN1 CORO1C CR1L CREB5 CRYM CSRNP3 CTBP1 CTBP1-DT CTSB CTTNBP2NL CXCR6 CYB5R3 CYYR1-AS1 DCAF6 DHRS1 DIAPH1 DIAPH1-AS1
DLG4 DNAJB6P7 DNAJC18 DNAJC19 DNAJC30 DND1 DNMT1 DTD1 DYNC2I1 EBNA1BP2 EDNRA EFCAB6 EFTUD2 EGFR EIF5A2 ELF2 EMC7 ENSG00000139323 ENSG00000180150 ENSG00000186854 ENSG00000196295 ENSG00000213061 ENSG00000213080 ENSG00000213204 ENSG00000213443
ENSG00000213561 ENSG00000214321 ENSG00000214807 ENSG00000215086 ENSG00000215156 ENSG00000215158 ENSG00000219085 ENSG00000219575 ENSG00000219703 ENSG00000222030 ENSG00000223513 ENSG00000223635 ENSG00000224093 ENSG00000225442 ENSG00000225992 ENSG00000226133 ENSG00000226468 ENSG00000227236 ENSG00000227702 ENSG00000228056 ENSG00000228231 ENSG00000228305 ENSG00000228466 ENSG00000230021 ENSG00000230124
ENSG00000230585 ENSG00000231723 ENSG00000232073 ENSG00000232788 ENSG00000232912 ENSG00000233868 ENSG00000234265 ENSG00000235237 ENSG00000235410 ENSG00000237379 ENSG00000237945 ENSG00000238279 ENSG00000243507 ENSG00000244619 ENSG00000248120 ENSG00000248480 ENSG00000249540 ENSG00000250194 ENSG00000251348 ENSG00000252537 ENSG00000253290 ENSG00000253552 ENSG00000255443 ENSG00000257683 ENSG00000257808
ENSG00000258524 ENSG00000259372 ENSG00000259522 ENSG00000260101 ENSG00000260860 ENSG00000263013 ENSG00000263963 ENSG00000264538 ENSG00000265028 ENSG00000265428 ENSG00000267500 ENSG00000269037 ENSG00000269069 ENSG00000269385 ENSG00000270344 ENSG00000270966 ENSG00000271283 ENSG00000271343 ENSG00000271456 ENSG00000272917 ENSG00000273018 ENSG00000273674 ENSG00000276057 ENSG00000276664 ENSG00000278973
ENSG00000279842 ENSG00000280091 ENSG00000280166 ENSG00000280200 ENSG00000280308 ENSG00000280444 ENSG00000283619 ENTPD6 EPB41L2 EPHA7 EPHB4 EPN2 ERC1 ERCC6L ESR2 ESYT1 EWSAT1 EXOC4 FA2H FAM110C FAM237A FAM43A FANCM FARP2 FAXDC2
FCRL1 FEZ2 FHAD1 FKBP3 FLJ12825 FRAS1 GAL3ST3 GALNT10 GALNT4 GAMTP2 GAP43 GARIN2 GARNL3 GAS2L3 GBGT1 GEM GET1 GFRA1 GHITM GINS4 GLYR1 GNB1 GNG4 GOLGA2P5 GORASP2
GOT2P6 GRB10 GRN GSDMA GTF2F2P2 H2AC8 HELQ HIBCH HLCS HNRNPD HOPX HSD11B1-AS1 IFFO1 IFI6 IFT46 IGFN1 IPO4 IRGC IST1 ITGA4 ITSN1 KAT8 KAZN KCTD15 KIAA0753
KLRK1 KRTAP4-1 L3MBTL1 LARP6 LGALS1 LINC01251 LINC01348 LINC01844 LINC01891 LINC01972 LINC02294 LINC02395 LINC02396 LINC02642 LINC02772 LMNA LNPK LOC100287290 LOC100420321 LOC101929408 LOC105379342 LOC107984918 LOC124900353 LOC124900422 LOC124900557
LOC124904154 LOC124904434 LOC124904695 LOC124904890 LOC400627 LPP LRRC20 LRRC49 LRRTM4 LTN1 MAEA MAST2 MBTPS1 MCCC2 MCM2 MEGF11 MEIOC MEIS1 MESDP1 METAP1D MICAL3 MIR22HG MIR3973 MIR4434 MIR4505
MIR5586 MIR6124 MOV10L1 MPC2 MPDU1-AS1 MPHOSPH6 MRPL58 MRPS18C MRPS24 MT-ND6 MT-TE MT-TT MTCO3P12 MTF2 MTND5P11 MUTYH MX2 MYBPC2 MYG1 MYO18A MYO1C MYOM2 MYOM3 NAA20 NAA35
NAE1 NAPSA NAPSB NARS1 NCR2 NDUFA12 NDUFA3P2 NDUFV1 NDUFV1-DT NELFB NET1 NEUROD4 NIT2 NLGN3 NLRP1 NOL8 NPM1P39 NPY6R NR2F1-AS1 NTAN1P1 NUAK1 NXPH1 OAS2 ODAD4 OR52K2
OR9A1P OSBP2 PACS1 PAOX PCGF1 PCNX2 PDE7B-AS1 PDPN PDZD2 PDZD7 PGBD4 PHLDB1 PIGUP1 PKM PLK1 PLSCR3 POLDIP3 POLR2M POLR3B PPARA PPBPP2 PPP1R12C PPP2R2A PRKCH-AS2 PRPF19
PSG4 PSG6 PSMC1P12 PTDSS2 PTH1R PTOV1 PTPRO QRFPR QTGAL R3HDM2 RBBP6 RBM42 RCAN1 RERE RGS22 RGS3 RHPN2 RIBC1 RN7SL204P RN7SL209P RN7SL735P RNF186-AS1 RNF217 RNU6-181P RNU6-248P
RNU6-338P RNU6-799P RNU7-136P RPL10A RPL12P22 RPL21P23 RPL26P18 RPL27 RPL27P6 RPL37AP3 RPL38 RPL4P2 RPL5P30 RPL5P5 RPL7P3 RPS15AP18 RPS15AP23 RPS15AP26 RPS15AP30 RPS25 RPS2P24 RPS3AP55 RPS4XP6 RPS6P1 RPS6P26
RPSAP64 RSRC2 RTF2 RTN4R RUVBL1 S100A11 SBF2-AS1 SCMH1 SCRN1 SDAD1P1 SEC31B SECTM1 SEL1L3 SELENOF SELENOP SEPTIN11 SERPINB12 SF3B2 SGK1 SIX4 SKIDA1 SLC14A2 SLC16A13 SLC24A1 SLC25A12
SLC25A37 SLC2A6 SLC30A3 SLC30A6P1 SLC7A7 SLED1 SMAD9 SMARCD2 SMC1A SMG8 SMOX SNCAIP SNORA62 SNX11 SNX27 SORBS1 SOX2-OT SP110 SPAST SPATS2L SPINK1 SPTAN1 SREBF1 STC1 STK26
STK40 STMP1 STOML2 STPG3-AS1 STRN4 SULT6B1 SUZ12 SYT14 TACC2 TBC1D1 TCF7L2 TEFM THAP11 THUMPD1 TINAG TLN1 TM7SF2 TM9SF3 TMC6 TMEFF2 TMEM140 TMEM14A TMEM150C TMEM207 TMEM236
TMEM255A TNFRSF9 TOE1 TPM3 TRAF2 TRAPPC4 TRIM15 TRIM29 TRIT1 TTC23L TUG1 TXNRD2 UBA2 UBE3D UBQLN1 UBQLN1-AS1 UPP2 VAMP3 VAMP8 WDR1 WDR81 WNT5B XIAPP1 YME1L1P2 YPEL4
Y_RNA ZBTB20 ZBTB7C ZC3H10 ZNF177 ZNF211 ZNF224 ZNF226 ZNF250 ZNF267 ZNF432 ZNF75A ZNF773 ZNF793 ZNF8 ZNF8-DT ZNF8-ERVK3-1 ZNF821 ZNF833P
